# regulation of nitrogen utilization

Organism: Aspergillus nidulans FGSC A4
Source: Gene Ontology annotations
Aspect: biological process
Evidence codes: IEA electronic annotation; IEP expression pattern; IMP mutant phenotype

Any process that modulates the frequency, rate or extent of nitrogen utilization.

Genes annotated directly (4):
- nirA (nitrogen assimilation transcription factor nirA): acts upstream of or within, IEP PMID:11972792; IMP PMID:347305
- nmrA: involved in, IMP PMID:9537404
- areA (nitrogen-responsive transcriptional regulator areA): acts upstream of or within, IMP PMID:12898394; IMP PMID:17854403; IMP PMID:4590271; IMP PMID:4591376; 1 more
- hulA: involved in, IEA

Further genes annotated to more specific terms (1):
ANIA_02944

Identifier: GO:0006808
Parent terms: is a regulation of response to nutrient levels
Regulates: regulates nitrogen utilization
Child terms with annotated genes: positive regulation of nitrogen utilization (1); nitrogen catabolite regulation of transcription (1)
